Organism: Homo sapiens
Source: DSigDB
Evidence: ChEMBL activity

Targets (1):
- ACHE (acetylcholinesterase (Yt blood group))

Compound: pralidoxime
